Organism: Homo sapiens
Source: Harmonizome dataset GO Biological Process Annotations 2023
Set type: biological process
Association: gene-biological process associations from curated gene annotations
Measurement: association by literature curation

Genes (9):
- NHEJ1 (non-homologous end joining factor 1)
- ATPSCKMT (ATP synthase c subunit lysine N-methyltransferase)
- XRCC1 (X-ray repair cross complementing 1)
- MID1IP1 (MID1 interacting protein 1)
- XRCC4 (X-ray repair cross complementing 4)
- AIMP2 (aminoacyl tRNA synthetase complex interacting multifunctional protein 2)
- ANTKMT (adenine nucleotide translocase lysine methyltransferase)
- TMSB4X (thymosin beta 4 X-linked)
- GCLM (glutamate-cysteine ligase modifier subunit)

Gene set: positive regulation of ligase activity
Any process that activates or increases the frequency, rate or extent of ligase activity, the catalysis of the ligation of two substances with concomitant breaking of a diphosphate linkage, usually in a nucleoside triphosphate. (Gene Ontology, GO_0051351)
Link: http://amigo.geneontology.org/amigo/term/GO_0051351
